ZNF592 (zinc finger protein 592)
Homo sapiens, ChEA3 tissue library, fibroblast

Content: genes co-expressed with the factor in samples of this tissue

Co-expressed genes (300):
SRCAP PRRC2A CDC42BPB SRRM2 SEC16A CIC DVL3 PRR12 KDM2A ABL1 MINK1 KMT2D WDTC1 ATN1 HTT ARHGAP35 POLR2A MAML1 BAG6 RAPGEF1 WNK1 MAST2 ATXN2L SKI CARM1
PBX2 DAG1 UBTF BCL9L EP300 ATXN7L3 WASF2 ERF ARHGEF11 ZMIZ2 HIRA TRRAP HNRNPUL1 PACS1 PRPF8 CNOT3 CPSF7 NCOR2 INTS1 KMT2B NFE2L1 ACIN1 MEF2D MGRN1 TRAF7
ATXN1L GNB1 SLC41A1 SAMD4B CLSTN1 CIZ1 CEP170B SYMPK MARK2 PLXNA1 MTA1 DGKZ HCFC1 DNM2 GSK3A POM121C RGP1 GANAB MED12 CASC3 SF3A1 KIRREL1 TBC1D9B VAV2 WIZ
GBF1 UPF1 LLGL1 MLLT1 SMG5 MAPKAPK2 MAP4 ATP2A2 GPR107 NACC1 GRK2 SUPT6H TBC1D16 SMCR8 BLTP2 SELENON ANKRD52 SF1 INPPL1 EIF4G1 NDST1 LARP1 IQSEC1 HUWE1 PPP6R1
RAB11FIP5 RPTOR CCAR2 RAB11FIP3 FOXK2 PRKACA SNRNP200 MPRIP SRC DLST FBRS SCAF1 PEX5 KHSRP PLCG1 ULK1 ZNF777 BAHD1 STRN4 CTDNEP1 ZNF646 EEF2 POM121 ABCA2 ZNF512B
GNAS FOXO4 WDR82 REXO1 PRRC2B SIK3 AP2A2 ZNF598 RBM15B SMARCD1 AP2B1 CLPTM1 UBN1 MYO9B GATAD2A PYGO2 TMEM94 PTBP1 FZR1 ZNF664 ZDHHC5 SYNGAP1 PLEKHM2 ZNF865 PCNX3
TRAPPC10 APP CHTF8 DLG4 PATL1 SCRIB ARHGAP23 ACTN4 UNC119B WDR6 MECP2 GLYR1 DAB2IP SZRD1 MEGF8 PPP1R9B UBAP2L TCF3 SREBF2 MLLT6 GNA12 MADD ZBTB7B CRTC2 GGA3
PI4KA ATRN GCN1 EXOC7 AP2A1 ZDHHC8 HNRNPUL2-BSCL2 DAGLA SENP3 PRKCSH REPIN1 TMEM259 XPO7 ATP1A1 ABR DGCR2 NUMA1 MTCL2 TCF20 NLGN2 USF2 BTBD2 RERE CREBBP PABPC4
FAM168B UBE4B TNRC18 NEURL4 CSNK1D NOTCH2 ZNF282 GSE1 CHD4 SH3PXD2B NSMF NOP9 SPINDOC RARA CSNK1G2 CLUH C15orf62 ADAR FOXP4 XPO6 MAZ TNPO2 CNOT1 ZZEF1 ZC3H7B
SPECC1L PIP5K1A UBP1 CTDSP2 NELFB NHSL3 ZNF687 USP19 LZTS2 RAVER1 SCAP TAOK2 FBXL19 U2AF2 BRPF3 PIEZO1 HSPG2 LASP1 KIF1C ZBTB12 FLNA MAP4K4 MARK4 TFE3 ILF3
PLXNB2 RABL6 HDAC7 RAI1 KHNYN FGD1 ZNF710 PIP4K2B SMG7 UBA1 MAPK7 FAM168A CHERP AXIN1 PIP5K1C CNOT12 CAPN15 PLCB3 PHRF1 RIN3 CDK12 MICALL1 PLXND1 UBE2Z FBRSL1
TLN1 HDGF NPLOC4 GDI1 ANAPC2 ZMIZ1 CMTR1 FURIN ELF4 ARHGEF2 MOGS LRP1 USP36 GRINA ZFAND3 GIT1 SND1 POLR1A NFIX ELK1 ARHGAP39 RAB35 IFFO2 SLC9A1 BAHCC1
